Organism: Mus musculus
Source: Mouse Genome Informatics, Mammalian Phenotype annotations of single-gene genotypes

Genes whose perturbation gives this phenotype (41):
- Abcb1a (ATP-binding cassette, sub-family B member 1A): Abcb1a<tm1Bor>/Abcb1a<tm1Bor> PMID:9820555
- Agr2 (anterior gradient 2): Agr2<tm1.2Lpkn>/Agr2<tm1.2Lpkn> PMID:20025862
- Ahr (aryl-hydrocarbon receptor): Ahr<tm1Gonz>/Ahr<tm1Gonz> PMID:9396142
- Cebpe (CCAAT/enhancer binding protein epsilon): Cebpe<tm1Kgx>/Cebpe<tm1Kgx> PMID:9371821
- Crlf2 (cytokine receptor-like factor 2): Crlf2<tm1Wjl>/Crlf2<tm1Wjl> PMID:21820333
- Esr2 (estrogen receptor 2 (beta)): Esr2<tm1Unc>/Esr2<tm1Unc> PMID:16477031
- Fam3d (FAM3 metabolism regulating signaling molecule D): Fam3d<em1Wko>/Fam3d<em1Wko> PMID:33219235
- Foxp3 (forkhead box P3): Foxp3<tm3Tch>/Y PMID:17273171
- Fpr2 (formyl peptide receptor 2): Fpr2<tm1.2Jimw>/Fpr2<tm1.2Jimw> PMID:23454745
- Gimap5 (GTPase, IMAP family member 5): Gimap5<m1Btlr>/Gimap5<m1Btlr> PMID:20190135
- Gnai2 (G protein subunit alpha i2): Gnai2<tm1Lbi>/Gnai2<tm1Lbi> PMID:7663509; Gnai2<tm1Lbi>/Gnai2<tm1Lbi> PMID:15219458
- Il10 (interleukin 10): Il10<tm1Cgn>/Il10<tm1Cgn> PMID:11285204; Il10<tm1Cgn>/Il10<tm1Cgn> PMID:12823276; Il10<tm1Cgn>/Il10<tm1Cgn> PMID:10579119
- Il10ra (interleukin 10 receptor, alpha): Il10ra<m1Jskg>/Il10ra<m1Jskg> PMID:19188497
- Il10rb (interleukin 10 receptor, beta): Il10rb<tm1Agt>/Il10rb<tm1Agt> PMID:18318596
- Il2 (interleukin 2): Il2<tm1Hor>/Il2<tm1Hor> PMID:7595226
- Il22 (interleukin 22): Il22<tm1.1Lex>/Il22<tm1.1Lex> PMID:18264109
- Il22ra2 (interleukin 22 receptor, alpha 2): Il22ra2<tm2Vlcg>/Il22ra2<tm2Vlcg> PMID:23075849
- Il2ra (interleukin 2 receptor, alpha chain): Il2ra<tm1Dw>/Il2ra<tm1Dw> PMID:7584142
- Itgb7 (integrin beta 7): Itgb7<tm1Mshi>/Itgb7<tm1Mshi> PMID:17786243; Itgb7<tm1Cgn>/Itgb7<tm1Cgn> PMID:17786243
- Ltb (lymphotoxin B): Ltb<tm1Kpf>/Ltb<tm1Kpf> PMID:20226692
- Ltbp4 (latent transforming growth factor beta binding protein 4): Ltbp4<Gt(U3Cre)1Vmel>/Ltbp4<Gt(U3Cre)1Vmel> PMID:12208849
- mpc253H: mpc253H/mpc253H PMID:27534441
- Muc2 (mucin 2): Muc2<tm1Avel>/Muc2<tm1Avel> PMID:24945909; Muc2<wnn>/Muc2<wnn> PMID:18318598
- Nfil3 (nuclear factor, interleukin 3, regulated): Nfil3<tm1Pbro>/Nfil3<tm1Pbro> PMID:24442434
- Pip (prolactin induced protein): Pip<tm1Myal>/Pip<tm1Myal> PMID:20052012
- Plg (plasminogen): Plg<tm1Jld>/Plg<tm1Jld> PMID:8929539
- Prkdc (protein kinase, DNA activated, catalytic polypeptide): Prkdc<hanky>/Prkdc<hanky>
- Rag2 (recombination activating gene 2): Rag2<tm1Fwa>/Rag2<tm1Fwa> PMID:17081782; Rag2<tm1Avla>/Rag2<tm1Avla> PMID:17476358
- Rc3h1 (RING CCCH (C3H) domains 1): Rc3h1<san>/Rc3h1<san> PMID:23451046
- Rigi (RNA sensor RIG-I): Rigi<tm1Zgwg>/Rigi<tm1Zgwg> PMID:17893708
- Rorc (RAR-related orphan receptor gamma): Rorc<tm1Litt>/Rorc<tm1Litt> PMID:20226692
- Runx3 (runt related transcription factor 3): Runx3<tm1Yg>/Runx3<tm1Yg> PMID:15514019
- Sirt6 (sirtuin 6): Sirt6<tm1Fwa>/Sirt6<tm1Fwa> PMID:16439206
- Smad3 (SMAD family member 3): Smad3<tm1Cxd>/Smad3<tm1Cxd> PMID:10064594
- Tcra (T cell receptor alpha chain): Tcra<tm1Mom>/Tcra<tm1Mom> PMID:18242214; Tcra<tm1Mom>/Tcra<tm1Mom> PMID:8104709; Tcra<tm1Mjo>/Tcra<tm1Mjo> PMID:9006326
- Tcrb (T cell receptor beta chain): Tcrb<tm1Mom>/Tcrb<tm1Mom> PMID:8104709
- Tnf (tumor necrosis factor): Tnf<em4Boui>/Tnf<+> PMID:33210082
- Tslp (thymic stromal lymphopoietin): Tslp<tm1Mak>/Tslp<tm1Mak> PMID:21820333
- Was (Wiskott-Aldrich syndrome): Was<tm1Sbs>/Was<tm1Sbs> PMID:9697838
- Wipf1 (WAS/WASL interacting protein family, member 1): Wipf1<tm1Geha>/Wipf1<tm1Geha> PMID:17086554
- Yipf6 (Yip1 domain family, member 6): Yipf6<M1Btlr>/Y PMID:22802641; Yipf6<M1Btlr>/Yipf6<M1Btlr> PMID:22802641

Further genes annotated to more specific terms (121):
- Rasa1 (RAS p21 protein activator 1)
- Slc26a4 (solute carrier family 26, member 4)
- Gpr15 (G protein-coupled receptor 15)
- Tcf7l2 (transcription factor 7 like 2, T cell specific, HMG box)
- Tff3 (trefoil factor 3, intestinal)
- Btk (Bruton agammaglobulinemia tyrosine kinase)
- Pglyrp4 (peptidoglycan recognition protein 4)
- Il23a (interleukin 23, alpha subunit p19)
- Pls1 (plastin 1 (I-isoform))
- Mep1a (meprin 1 alpha)
- Adamdec1 (ADAM-like, decysin 1)
- Ereg (epiregulin)
- Slc9a8 (solute carrier family 9 (sodium/hydrogen exchanger), member 8)
- Zranb1 (zinc finger, RAN-binding domain containing 1)
- Klf5 (Kruppel-like transcription factor 5)
- Lncucc1
- Camk2g (calcium/calmodulin-dependent protein kinase II gamma)
- Akr1b8 (aldo-keto reductase family 1, member B8)
- Gpa33 (glycoprotein A33 transmembrane)
- Nlrp12 (NLR family, pyrin domain containing 12)
- Il17a (interleukin 17A)
- Bpi (bactericidal permeablility increasing protein)
- Adamts18 (ADAM metallopeptidase with thrombospondin type 1 motif 18)
- Trp53inp1 (transformation related protein 53 inducible nuclear protein 1)
- Trpv5 (transient receptor potential cation channel, subfamily V, member 5)
- Tmem258 (transmembrane protein 258)
- Pglyrp2 (peptidoglycan recognition protein 2)
- Fndc4 (fibronectin type III domain containing 4)
- Vdr (vitamin D (1,25-dihydroxyvitamin D3) receptor)
- Tbx21 (T-box 21)
- Zfp148 (zinc finger protein 148)
- Ace2 (angiotensin converting enzyme 2)
- Spink7 (serine peptidase inhibitor, Kazal type 7 (putative))
- Cyld (CYLD lysine 63 deubiquitinase)
- Lypd8 (LY6/PLAUR domain containing 8)
- Nek8 (NIMA (never in mitosis gene a)-related expressed kinase 8)
- Retnlb (resistin like beta)
- Ccr2 (C-C motif chemokine receptor 2)
- Wdr41 (WD repeat domain 41)
- Tlr9 (toll-like receptor 9)
- Gpr35 (G protein-coupled receptor 35)
- B3gnt6 (UDP-GlcNAc:betaGal beta-1,3-N-acetylglucosaminyltransferase 6)
- Rnf186 (ring finger protein 186)
- Ptgs2 (prostaglandin-endoperoxide synthase 2)
- Dmbt1 (deleted in malignant brain tumors 1)
- Prkcd (protein kinase C, delta)
- Inava (innate immunity activator)
- Smcr8 (Smith-Magenis syndrome chromosome region, candidate 8 homolog (human))
- Anxa1 (annexin A1)
- Nod2 (nucleotide-binding oligomerization domain containing 2)
- Misp (mitotic spindle positioning)
- Il17b (interleukin 17B)
- Yap1 (yes-associated protein 1)
- Tnfaip3 (tumor necrosis factor, alpha-induced protein 3)
- Nfe2l2 (nuclear factor, erythroid derived 2, like 2)
- Trim58 (tripartite motif-containing 58)
- Myo1d (myosin ID)
- Col3a1 (collagen, type III, alpha 1)
- Tnfaip8 (tumor necrosis factor, alpha-induced protein 8)
- Cuedc2 (CUE domain containing 2)
- Slc44a4 (solute carrier family 44, member 4)
- Scgn (secretagogin, EF-hand calcium binding protein)
- Adam17 (a disintegrin and metallopeptidase domain 17)
- Tlr2 (toll-like receptor 2)
- Mst1 (macrophage stimulating 1 (hepatocyte growth factor-like))
- Pglyrp3 (peptidoglycan recognition protein 3)
- Nfkb1 (nuclear factor of kappa light polypeptide gene enhancer in B cells 1, p105)
- Aqp3 (aquaporin 3)
- Il6 (interleukin 6)
- Pycard (PYD and CARD domain containing)
- Muc13 (mucin 13, epithelial transmembrane)
- Nfkbid (nuclear factor of kappa light polypeptide gene enhancer in B cells inhibitor, delta)
- Tlr5 (toll-like receptor 5)
- Pglyrp1 (peptidoglycan recognition protein 1)
- Ffar2 (free fatty acid receptor 2)
- Tigar (Trp53 induced glycolysis regulatory phosphatase)
- Rnf20 (ring finger protein 20)
- Ern2 (endoplasmic reticulum to nucleus signalling 2)
- Il6st (interleukin 6 signal transducer)
- Ccl28 (C-C motif chemokine ligand 28)
- Apoa4 (apolipoprotein A-IV)
- Hoxa11os (homeobox A11, opposite strand)
- Il18 (interleukin 18)
- Gcnt3 (glucosaminyl (N-acetyl) transferase 3, mucin type)
- Ptgs1 (prostaglandin-endoperoxide synthase 1)
- Tnip1 (TNFAIP3 interacting protein 1)
- Mirc32
- Rnase4 (ribonuclease, RNase A family 4)
- Il33 (interleukin 33)
- St6galnac1 (ST6 (alpha-N-acetyl-neuraminyl-2,3-beta-galactosyl-1,3)-N-acetylgalactosaminide alpha-2,6-sialyltransferase 1)
- Entpd8 (ectonucleoside triphosphate diphosphohydrolase 8)
- Oca2 (oculocutaneous albinism II)
- Insr (insulin receptor)
- Dsg2 (desmoglein 2)
- Sigirr (single immunoglobulin and toll-interleukin 1 receptor (TIR) domain)
- Atg16l1 (autophagy related 16 like 1)
- Nlrp6 (NLR family, pyrin domain containing 6)
- Nos3 (nitric oxide synthase 3, endothelial cell)
- Il19 (interleukin 19)
- Cdh17 (cadherin 17)
- Dnajc3 (DnaJ heat shock protein family (Hsp40) member C3)
- Gatm (glycine amidinotransferase (L-arginine:glycine amidinotransferase))
- Mmp7 (matrix metallopeptidase 7)
- Mir497 (microRNA 497)
- Lrba (LPS-responsive beige-like anchor)
- Arhgap17 (Rho GTPase activating protein 17)
- Fem1a (fem 1 homolog a)
- Slc5a2 (solute carrier family 5 (sodium/glucose cotransporter), member 2)
- Clcnka (chloride channel, voltage-sensitive Ka)
- Slc24a3 (solute carrier family 24 (sodium/potassium/calcium exchanger), member 3)
- Myd88 (myeloid differentiation primary response gene 88)
- Tg (thyroglobulin)
- Fhip2b (FHF complex subunit HOOK interacting protein 2B)
- Mir139 (microRNA 139)
- Tktl1 (transketolase-like 1)
- Tvp23b (trans-golgi network vesicle protein 23B)
- Mbtps1 (membrane-bound transcription factor peptidase, site 1)
- Il17re (interleukin 17 receptor E)
- Nr5a2 (nuclear receptor subfamily 5, group A, member 2)
- Abcc4 (ATP-binding cassette, sub-family C member 4)
- Tnfaip8l1 (tumor necrosis factor, alpha-induced protein 8-like 1)

Phenotype: colitis
local accumulation of fluid, plasma proteins, and leukocytes in the colon region of the large intestine
Identifier: MP:0002816
Parent terms: is a large intestinal inflammation
Child terms with annotated genes: increased susceptibility to induced colitis (130)
